Organism: Homo sapiens
Source: Harmonizome dataset TISSUES Text-mining Tissue Protein Expression Evidence Scores
Set type: tissue
Association: protein-tissue associations from automated text-mining of biomedical literature
Measurement: association by text-mining

Genes (252):
RGMA, CXCL8, PPP1R10, PTPN11, RUNX3, GKN2, GAST, TFF2, PTGS2, GKN1, MUC5B, TFF1, SRC, NOD1, SMOX, HBEGF, ATP4A, ATP12A, TP53, BAX, NFKBIA, IL1B, HSPD1, AICDA, CASP3,
ZBTB2, MUC1, MIR185, EGFR, CDH1, TLR4, HIP1R, TNF, MARK2, CDX2, PTPN3, TOX, NKRF, CD74, PTPRA, PDAP1, MUC2, PCNA, AREG, ADAM20, SLC9A4, ARHGEF6, LARP7, CCL20, SPTBN5,
JUN, ADAM17, MUC6, GIT1, FASLG, STAT3, MET, TRIP4, MMP7, CCND1, CDKN1A, MIR146A, PTPRZ1, TRAF6, AKT1, IKBKB, LEPR, PIGH, FPR3, SHH, TJP1, POLR1H, MIRLET7A3, TLR2, STX7,
TFF3, CTSZ, VAMP7, CASP8, SH3GLB1, CTNND1, CXXC4, F2RL1, IQGAP2, FGF20, WTAP, CTSE, SFRP5, CARD14, BIRC5, ADAM10, CENPH, MAP3K7, DLX2, GALE, ADRM1, ADGRG2, MAP3K3, LMAN2, WNT5A,
KCNA6, TGFB1, AIFM1, CD4, HMOX1, PTGER4, FOS, WFDC1, DNAH8, LMO7, HSP90AA1, EZH2, ACIN1, CASP9, EZR, PPARG, BCL2L1, MIF, ARPC2, HRH2, CLDN1, MUC7, DNTT, NBR1, SLC26A9,
CLDN7, CDKN1B, FADD, TRA2B, FGFR2, ARHGEF2, MAPK14, PAK1, SKP2, LGALS2, PSCA, EXTL3, IL12RB2, TP53BP2, HTRA1, CDX1, HSPA4, TNFSF10, MTUS1, EIF2AK3, TLR5, GLI1, KLF5, LEP, ICAM1,
EGR1, LY96, ABO, BCL2, MAPK8, RAPGEF1, DVL1, RAC3, RELA, RAC1, KLK7, HIF1A, RNASE7, KRT18, FGF2, CBLIF, NTHL1, EREG, SERPINB2, BIRC3, CHI3L1, SOD2, MUC13, FOXL1, DEFB104B,
ODC1, PSMB1, MMP1, EPB41L2, PLAU, DOK1, BCL2L11, SLC18A2, LGALS3, CXCR1, MALT1, SLBP, DNMT1, USP7, ATP1B1, FGF7, VCP, CCL2, PTP4A1, CHGA, SDC4, BCL10, ADGRB1, MKI67, MYO1A,
PTPRD, ZEB2, PTPN12, ANXA5, MLH1, KCNB2, FXYD3, PGC, YBX3, ACTR2, IL1A, CCR6, HDC, IRAK1, MMP17, STX3, PDLIM7, IL32, EBI3, RRM2B, EIF6, PSMC6, HFE, EPB41L1, RPL13A,
SPRY4, SLC4A2, SUFU, DDIT3, TNFRSF10A, DLC1, ITPR3, FPR2, FOXA3, OCLN, BAG1, KCNC2, CRK, CLDN18, VIPR2, CD44, KEAP1, DVL3, TRPV1, MMP9, HDAC1, BTC, USF1, IL27, AKAP17A,
IGF1, LRIG1

Gene set: gastric epithelial cell
